Disease: Tongue nodules
Species: Homo sapiens
Database: DisGeNET, all sources
UMLS: C0241438
Class: Finding

Score 0.1 to 0.3 (11):
- ECM1 (extracellular matrix protein 1)
- NEK1 (NIMA related kinase 1)
- PDE6D (phosphodiesterase 6D)
- RBM10 (RNA binding motif protein 10)
- OFD1 (OFD1 centriole and centriolar satellite protein)
- KIAA0753 (KIAA0753)
- TCTN3 (tectonic family member 3)
- TMEM216 (transmembrane protein 216)
- CPLANE1 (ciliogenesis and planar polarity effector complex subunit 1)
- FAM149B1 (family with sequence similarity 149 member B1)
- KIF7 (kinesin family member 7)
